Organism: Xenopus tropicalis
Source: Gene Ontology annotations
Aspect: molecular function
Evidence codes: IEA electronic annotation

Genes annotated directly: enables, IEA (4):
- chdh (choline dehydrogenase)
- h6pd (hexose-6-phosphate dehydrogenase (glucose 1-dehydrogenase))
- l2hgdh (L-2-hydroxyglutarate dehydrogenase)
- g6pd (glucose-6-phosphate dehydrogenase)

Further genes annotated to more specific terms (130):
- hsd3b1 (hydroxy-delta-5-steroid dehydrogenase, 3 beta- and steroid delta-isomerase 1)
- ldhd (lactate dehydrogenase D)
- hsd17b3 (hydroxysteroid (17-beta) dehydrogenase 3)
- hsd17b12 (hydroxysteroid (17-beta) dehydrogenase 12)
- rdh8 (retinol dehydrogenase 8)
- ugdh (UDP-glucose 6-dehydrogenase)
- hsd17b1 (hydroxysteroid (17-beta) dehydrogenase 1)
- dhdh (dihydrodiol dehydrogenase (dimeric))
- grhpr (glyoxylate reductase/hydroxypyruvate reductase, gene 1)
- LOC100494522 (aldo-keto reductase family 1 member C1 homolog)
- hibadh (3-hydroxyisobutyrate dehydrogenase)
- pgd (phosphogluconate dehydrogenase)
- LOC100490622 (3 beta-hydroxysteroid dehydrogenase/Delta 5-->4-isomerase)
- cbr1.2 (carbonyl reductase 1, gene 2)
- LOC100498522 (probable 2-ketogluconate reductase)
- adh4 (alcohol dehydrogenase 4 (class II), pi polypeptide)
- gpd1 (glycerol-3-phosphate dehydrogenase 1)
- ldha (lactate dehydrogenase A)
- tmem240 (transmembrane protein 240)
- hadha (hydroxyacyl-CoA dehydrogenase trifunctional multienzyme complex subunit alpha)
- idh3a (isocitrate dehydrogenase (NAD(+)) 3 alpha)
- cryl1 (crystallin lambda 1)
- idh3b (isocitrate dehydrogenase (NAD(+)) 3 beta)
- MGC147226 (uncharacterized protein MGC147226)
- adh7 (alcohol dehydrogenase 7 (class IV), mu or sigma polypeptide)
- idh3g (isocitrate dehydrogenase (NAD(+)) 3 gamma)
- hsd17b7 (hydroxysteroid (17-beta) dehydrogenase 7)
- hsd17b11 (hydroxysteroid (17-beta) dehydrogenase 11)
- rdh13 (retinol dehydrogenase 13 (all-trans/9-cis))
- adh1a (alcohol dehydrogenase 1A (class I), alpha polypeptide)
- XB5957220 (uncharacterized XB5957220)
- dhrs7c (dehydrogenase/reductase (SDR family) member 7C)
- sdr42e2 (short chain dehydrogenase/reductase family 42E, member 2)
- dhrs4 (dehydrogenase/reductase (SDR family) member 4)
- LOC100486839 (alcohol dehydrogenase 1)
- sdr16c5 (short chain dehydrogenase/reductase family 16C member 5)
- ctbp2 (C-terminal binding protein 2)
- dhdhl (trans-1,2-dihydrobenzene-1,2-diol dehydrogenase like)
- LOC100491569 (retinol dehydrogenase 8)
- bdh1a (3-hydroxybutyrate dehydrogenase, type 1 A)
- cse1l (CSE1 chromosome segregation 1-like)
- kcnab3 (potassium channel, voltage gated subfamily A regulatory beta subunit 3)
- akr1c1 (aldo-keto reductase family 1, member C1)
- mdh2 (malate dehydrogenase 2)
- mdh1b (malate dehydrogenase 1B)
- kcnab1 (potassium channel, voltage gated subfamily A regulatory beta subunit 1)
- cbr1.3 (carbonyl reductase 1, gene 3)
- idh2 (isocitrate dehydrogenase 2 (NADP+), mitochondrial)
- LOC594879 (glyoxylate reductase/hydroxypyruvate reductase-like protein)
- rdh20 (retinol dehydrogenase 20)
- impdh2 (IMP (inosine 5'-monophosphate) dehydrogenase 2)
- ldhb (lactate dehydrogenase B)
- hsd11b1l (hydroxysteroid (11-beta) dehydrogenase 1-like)
- ugdhl (UDP-glucose dehydrogenase like)
- LOC116409681 (aldo-keto reductase family 1 member C15-like)
- cbr4 (carbonyl reductase 4)
- dhrs11 (dehydrogenase/reductase (SDR family) member 11)
- sord (sorbitol dehydrogenase)
- hsdl1 (hydroxysteroid dehydrogenase like 1)
- LOC734139 (novel aldo-keto reductase family 1 c (akr1c) protein)
- akr1c4 (aldo-keto reductase family 1, member C4)
- hadh (hydroxyacyl-CoA dehydrogenase)
- hsd17b13 (hydroxysteroid (17-beta) dehydrogenase 13)
- hsd3b7l (hydroxy-delta-5-steroid dehydrogenase, 3 beta- and steroid delta-isomerase 7 like)
- akr1b1 (aldo-keto reductase family 1, member B1 (aldose reductase))
- gfus (GDP-L-fucose synthase)
- MGC79752 (MGC79752 protein)
- arhgdig (Rho GDP dissociation inhibitor (GDI) gamma)
- adh5 (alcohol dehydrogenase 5 (class III), chi polypeptide)
- dcxr (dicarbonyl/L-xylulose reductase)
- me1 (malic enzyme 1, NADP(+)-dependent, cytosolic)
- hsd11b2 (hydroxysteroid (11-beta) dehydrogenase 2)
- kdsr (3-ketodihydrosphingosine reductase)
- kcnab2 (potassium channel, voltage gated subfamily A regulatory beta subunit 2)
- adh6 (alcohol dehydrogenase 6 (class V))
- hsd11b1 (hydroxysteroid (11-beta) dehydrogenase 1)
- akr1d1 (aldo-keto reductase family 1, member D1)
- adh1 (alcohol dehydrogenase 1)
- XB5895996 (provisional ortholog of carbonyl reductase 1)
- spr (sepiapterin reductase)
- akr1a1 (aldo-keto reductase family 1, member A1 (aldehyde reductase))
- bdh2 (3-hydroxybutyrate dehydrogenase 2)
- adh1b (alcohol dehydrogenase 1B (class I), beta polypeptide)
- nsdhl (NAD(P) dependent 3-beta-hydroxysteroid dehydrogenase NSDHL)
- LOC101732858 (glycerol-3-phosphate dehydrogenase [NAD(+)], cytoplasmic)
- phgdh (phosphoglycerate dehydrogenase)
- hao2 (hydroxyacid oxidase 2 (long chain))
- idh1 (isocitrate dehydrogenase 1 (NADP+))
- LOC101733882 (L-gulonolactone oxidase)
- hmgcr (3-hydroxy-3-methylglutaryl-CoA reductase)
- gpd1l (glycerol-3-phosphate dehydrogenase 1 like)
- rdh14 (retinol dehydrogenase 14)
- dhrs9 (dehydrogenase/reductase (SDR family) member 9)
- dhrs3 (dehydrogenase/reductase (SDR family) member 3)
- tdh (L-threonine dehydrogenase)
- XB1000829 (uncharacterized XB1000829)
- LOC100490956
- me2 (malic enzyme 2, NAD(+)-dependent, mitochondrial)
- uevld (UEV and lactate/malate dehyrogenase domains)
- LOC101733893 (prostaglandin-E(2) 9-reductase-like)
- fasn (fatty acid synthase)
- hsd17b10 (hydroxysteroid (17-beta) dehydrogenase 10)
- adhfe1 (alcohol dehydrogenase, iron containing 1)
- akr1c3 (aldo-keto reductase family 1, member C3)
- impdh1 (inosine monophosphate dehydrogenase 1)
- me3 (malic enzyme 3, NADP(+)-dependent, mitochondrial)
- gpd2 (glycerol-3-phosphate dehydrogenase 2)
- XB5863530 (estradiol 17-beta-dehydrogenase 12-B-like)
- akr1c2 (aldo-keto reductase family 1, member C2)
- prxl2b (peroxiredoxin like 2B)
- rdh5 (retinol dehydrogenase 5)
- XB5994047 (uncharacterized XB5994047)
- hao1 (hydroxyacid oxidase (glycolate oxidase) 1)
- rdh10 (retinol dehydrogenase 10)
- hsd3b7 (hydroxy-delta-5-steroid dehydrogenase, 3 beta- and steroid delta-isomerase 7)
- cbr1 (carbonyl reductase 1, gene 1)
- ehhadh (enoyl-CoA, hydratase/3-hydroxyacyl CoA dehydrogenase)
- mdh1 (malate dehydrogenase 1)
- hpgd (15-hydroxyprostaglandin dehydrogenase)
- ctbp1 (C-terminal binding protein 1)
- dhrs7b (dehydrogenase/reductase (SDR family) member 7B)
- ctbp2l (C-terminal binding protein 2 like)
- hsd17b4 (hydroxysteroid (17-beta) dehydrogenase 4)
- d2hgdh (D-2-hydroxyglutarate dehydrogenase)
- adh1c (alcohol dehydrogenase 1C (class I), gamma polypeptide)
- sdr42e1 (short chain dehydrogenase/reductase family 42E, member 1)
- LOC116406435 (aldo-keto reductase family 1 member C15-like)
- grhpr.2 (glyoxylate reductase/hydroxypyruvate reductase, gene 2)
- rdh7 (retinol dehydrogenase 7)
- hsd17b8 (hydroxysteroid (17-beta) dehydrogenase 8)

GO term: oxidoreductase activity, acting on CH-OH group of donors
Catalysis of an oxidation-reduction (redox) reaction in which a CH-OH group act as a hydrogen or electron donor and reduces a hydrogen or electron acceptor.
Identifier: GO:0016614
Parent terms: is a oxidoreductase activity
Child terms with annotated genes: lactate dehydrogenase activity (4); choline dehydrogenase activity (1); malate dehydrogenase activity (6); oxidoreductase activity, acting on the CH-OH group of donors, NAD or NADP as acceptor (127); oxidoreductase activity, acting on the CH-OH group of donors, cytochrome as acceptor (1); oxidoreductase activity, acting on the CH-OH group of donors, oxygen as acceptor (3); oxidoreductase activity, acting on the CH-OH group of donors, quinone or similar compound as acceptor (1); (2R)-oxo-acid reductase activity (1); (S)-2-hydroxyglutarate dehydrogenase activity (1); hydroxyacid-oxoacid transhydrogenase activity (1); (R)-2-hydroxyglutarate dehydrogenase activity (1)
